# telomeric DNA binding (GO:0042162)

Organism: Drosophila melanogaster
Source: FlyEnrichr library GO Molecular Function 2018
Set type: genes annotated to a Gene Ontology molecular function

Genes (13):
cav, CG3815, EndoGI, Irbp, Ku80, moi, mre11, rad50, RPA1, Smg5, Smg6, tea, ver
